microRNA set: ARHGAP22
Species: Homo sapiens
Database: miEAA, miRTarBase mature

microRNAs (12):
hsa-miR-1178-5p, hsa-miR-1207-3p, hsa-miR-124-3p, hsa-miR-149-5p, hsa-miR-202-3p, hsa-miR-421, hsa-miR-4267, hsa-miR-4436a, hsa-miR-4709-5p, hsa-miR-5000-3p, hsa-miR-5580-5p, hsa-miR-615-3p
